Organism: Rattus norvegicus
Source: miEAA, GO Annotations indirect mature

microRNAs (1):
rno-miR-1-3p

microRNA set: Golgi-associated vesicle membrane (GO:0030660)
